Organism: Caenorhabditis elegans
Source: Alliance of Genome Resources disease annotations
Evidence codes: IEA electronic annotation

Associated genes (1):
- emb-9 (Collagen alpha-1(IV) chain): implicated via orthology, IEA based on COL4A1 (Hsa)

Disease: retinal arterial tortuosity
An artery disease characterized by pronounced tortuosity of second- and third-order retinal arteries with normal first-order arteries and venous system that has material basis in heterozygous mutation in the COL4A1 gene on chromosome 13q34.
Identifier: DOID:0111547
Synonyms: RATOR; retinal arteriolar tortuosity; RETINAL HEMORRHAGE WITH VASCULAR TORTUOSITY; tortuosity of retinal arteries
Parent terms: is a autosomal dominant disease; is a artery disease; is a retinal disease; is a Retinal Hemorrhage; is a Vascular Malformations
